Proline rich and Gla domain containing (PRRG)
Homo sapiens, HGNC gene groups

References: PMID:23873930.

Identifier: HGNC group 1249

Members (4):
- PRRG1 (proline rich and Gla domain 1)
- PRRG2 (proline rich and Gla domain 2)
- PRRG3 (proline rich and Gla domain 3)
- PRRG4 (proline rich and Gla domain 4)
